# BEST4 IDG ionchannel ARCHS4 coexpression

Organism: Homo sapiens
Source: Enrichr library ARCHS4 IDG Coexp
Set type: genes whose expression correlates most with the named gene across public RNA-seq samples
Resource: http://amp.pharm.mssm.edu/archs4

Genes (299):
MUC12, FOXJ1, ANO9, ROPN1L, ADA2, WFDC2, AP1B1P1, CDC42EP5, TRIM31, DLEC1, CHST9, DNAH5, MYH14, ODAD2, UBXN10, CLDN3, AQP5, CFAP126, CYP2F1, ATP2C2, ABCA13, RABL2A, BPIFB1, CCDC17, FANCF,
TEKT1, CIMAP1B, AL049758.2, PRDX5, CLDN4, CHP2, ZDHHC1, CROCC, TSPAN1, LRRC56, TFF3, FCGBP, ALDH3A1, VSIG2, DNAH10, ADH7, ENTPD8, TUBA4B, CFAP52, LGALS4, MAP3K19, CIBAR2, CCDC170, SLPI, BICDL2,
TDG, SLC44A4, NXPE1, FDXR, TRIM15, FANK1, DNAH12, EPS8L3, MUC4, TTC21A, RP3-468K18.5, GAL3ST2, ALDH3B1, FXYD3, GAS2L2, SLC25A29, DHRS9, MYO1D, PIERCE1, MUC20, ERN2, FTLP12, RP11-467J12.4, GS1-393G12.13, LRRC74B,
HOATZ, KRT20, DNAH9, HSP90AB4P, ISX, ST6GALNAC1, CFAP43, ODAD1, TMEM125, SPAG6, TMIGD1, SLC26A3, TRGV10, TTLL10, DNAH3, FRMPD2, CDHR3, KIF19, CROCC2, TEKT4, CFAP157, CR392000.1, TMPRSS2, B4GALNT3, HS3ST6,
PHGR1, MS4A8, CLDN7, LRRC10B, MSMB, PROM1, SLC9A3, CFAP77, TMEM54, SERPINB6, LDLRAD1, SLC22A4, CFAP57, CAPN5, LGALS9B, MISP, MORN5, ZBTB7C, DRC9, CEACAM1, CRACDL, TMEM45B, PRR15L, VWA3B, HHLA2,
TJP3, GPR15LG, AGR2, FUT3, CA4, CFAP53, FABP1, B3GNT3, CFAP141, CYP4B1, CCDC78, ODAD4, ECT2L, SCGB1A1, CFAP91, POLR3GL, DRC3, SLAMF6, FASTKD4, DNAAF1, AQP8, ODAD3, TMEM238L, HYDIN, GSTA2,
DUOX1, CIB1, AGR3, TSPAN8, CXCL17, PLEKHG7, DARS2, CFAP100, DCDC2B, DZIP1L, DTHD1, CAPSL, CACNG6, DYNLRB2, SCNN1B, SCNN1A, PRR29, ZMYND10, F8A3, ZBBX, DNAI2, PRDM10, DNAI1, SLC26A2, ST14,
AGBL2, DNAAF6, SDCBP2, CDX2, SACK1E, CCDC146, NWD1, TSPAN19, CFAP73, SPEF1, ADH1C, CIMAP3, SNTN, CYP2B7P, PRR15, EBAG9, TPPP3, CGN, OTULIN, CIMIP1, ATP8B1, TMEM256P2, GPA33, SELENBP1, VILL,
CAPS, CFAP45, GGT6, ARMC3, CLDN8, CD164L2, CAPN9, CFAP65, C11orf16, AHCYL2, RABL2B, WFDC6, MAPK15, BTF3P5, RRAD, BEST2, STOML3, FAM3D, AOC1, SLC9A2, IHH, RP11-1H15.1, TTLL9, CLDN23, MS4A12,
TMEM231, UNC93B6, ACBD4, DRC7, APOBEC4, INAVA, CDX1, TMC4, CFAP46, C7orf57, WDR38, ZG16, SCGB3A1, SPAG17, CEACAM7, MTMR11, CFAP184, CDS1, RSPH1, FHAD1, MUC15, CFAP90, DNAH6, VWA3A, PIGR,
DRC1, ZC3H7A, CLXN, DNAAF8, FAM81B, CFAP263, BPIFA1, SPAG8, EPB41L4B, NHLRC4, NHERF4, PTPRH, DNAAF3, ALOX15, HSD11B2, OTOP2, C1orf87, PLEKHS1, AMY1C, CNGA4, TRBV28, CLCA4, CFAP70, CLIC6, CCDC190,
DNAH2, SPATA18, SAXO2, ARHGAP25, LRRC71, CCDC33, LRRC23, C11orf97, RSPH4A, LRRC46, CIMIP2B, CES3, NXPE4, FAM216B, CABCOCO1, DYNLT5, CCDC40, LYPD8, ELF3, ERICH3, CA7, ECRG4, MED23, TMEM190
